Organism: Homo sapiens
Source: Harmonizome dataset Phosphosite Textmining Biological Term Annotations
Set type: biological term
Association: protein-biological term associations by occurrence of biological term in abstracts of publications describing phosphosite on protein
Measurement: association by text-mining

Genes (85):
- ADRB2 (adrenoceptor beta 2)
- AHR (aryl hydrocarbon receptor)
- AKT1 (AKT serine/threonine kinase 1)
- AKT2 (AKT serine/threonine kinase 2)
- ARHGAP24 (Rho GTPase activating protein 24)
- ARHGAP35 (Rho GTPase activating protein 35)
- ARID4A (AT-rich interaction domain 4A)
- BAD (BCL2 associated agonist of cell death)
- BCR (BCR activator of RhoGEF and GTPase)
- CAMK2A (calcium/calmodulin dependent protein kinase II alpha)
- CAMKK1 (calcium/calmodulin dependent protein kinase kinase 1)
- CCND1 (cyclin D1)
- CDC25B (cell division cycle 25B)
- CDK1 (cyclin dependent kinase 1)
- CDKN1A (cyclin dependent kinase inhibitor 1A)
- CSF1R (colony stimulating factor 1 receptor)
- DDR2 (discoidin domain receptor tyrosine kinase 2)
- DNM2 (dynamin 2)
- DNMT1 (DNA methyltransferase 1)
- ERBB2 (erb-b2 receptor tyrosine kinase 2)
- ESR1 (estrogen receptor 1)
- ESR2 (estrogen receptor 2)
- FES (FES proto-oncogene, tyrosine kinase)
- GFPT1 (glutamine--fructose-6-phosphate transaminase 1)
- GJA1 (gap junction protein alpha 1)
- GRIN2B (glutamate ionotropic receptor NMDA type subunit 2B)
- GTF2F1 (general transcription factor IIF subunit 1)
- HCK (HCK proto-oncogene, Src family tyrosine kinase)
- HOXB6 (homeobox B6)
- ID3 (inhibitor of DNA binding 3)
- INSR (insulin receptor)
- IRS1 (insulin receptor substrate 1)
- ITK (IL2 inducible T cell kinase)
- JAK2 (Janus kinase 2)
- KRT18 (keratin 18)
- LRRK2 (leucine rich repeat kinase 2)
- MAPK1 (mitogen-activated protein kinase 1)
- MAPK3 (mitogen-activated protein kinase 3)
- MAPK6 (mitogen-activated protein kinase 6)
- MARK2 (microtubule affinity regulating kinase 2)
- MET (MET proto-oncogene, receptor tyrosine kinase)
- MKNK1 (MAPK interacting serine/threonine kinase 1)
- MUSK (muscle associated receptor tyrosine kinase)
- MZF1 (myeloid zinc finger 1)
- NRIP1 (nuclear receptor interacting protein 1)
- PAK2 (p21 (RAC1) activated kinase 2)
- PDE4A (phosphodiesterase 4A)
- PGR (progesterone receptor)
- PI4KB (phosphatidylinositol 4-kinase beta)
- PINK1 (PTEN induced kinase 1)
- PKN1 (protein kinase N1)
- PLA2G4A (phospholipase A2 group IVA)
- PLCB1 (phospholipase C beta 1)
- PLCG1 (phospholipase C gamma 1)
- POLR2A (RNA polymerase II subunit A)
- PRKCB (protein kinase C beta)
- PRKCI (protein kinase C iota)
- PRKCZ (protein kinase C zeta)
- PRKG1 (protein kinase cGMP-dependent 1)
- PRKG2 (protein kinase cGMP-dependent 2)
- PRPH (peripherin)
- PTK6 (protein tyrosine kinase 6)
- RAB3IP (RAB3A interacting protein)
- RACGAP1 (Rac GTPase activating protein 1)
- RET (ret proto-oncogene)
- RHO (rhodopsin)
- RIPK2 (receptor interacting serine/threonine kinase 2)
- RPA2 (replication protein A2)
- RPS6KB1 (ribosomal protein S6 kinase B1)
- RPS6KB2 (ribosomal protein S6 kinase B2)
- SRC (SRC proto-oncogene, non-receptor tyrosine kinase)
- STAT1 (signal transducer and activator of transcription 1)
- TEK (TEK receptor tyrosine kinase)
- TGFBR2 (transforming growth factor beta receptor 2)
- TH (tyrosine hydroxylase)
- TIE1 (tyrosine kinase with immunoglobulin like and EGF like domains 1)
- TNK2 (tyrosine kinase non receptor 2)
- TP53 (tumor protein p53)
- TRPM7 (transient receptor potential cation channel subfamily M member 7)
- TSC2 (TSC complex subunit 2)
- UBTF (upstream binding transcription factor)
- VCP (valosin containing protein)
- VTN (vitronectin)
- WAS (WASP actin nucleation promoting factor)
- ZAP70 (zeta chain of T cell receptor associated protein kinase 70)

Set: spodoptera
